Gene set: Proteasome Degradation WP470
Species: Caenorhabditis elegans
Database: WormEnrichr library WikiPathways 2018
Set type: genes taking part in a curated pathway

Genes (36):
his-35, htz-1, let-70, ostd-1, pas-1, pas-2, pas-3, pas-4, pas-5, pas-6, pas-7, pbs-1, pbs-3, pbs-4, pbs-5, pbs-6, psme-3, ribo-1, rpn-1, rpn-10, rpn-12, rpn-3, rpn-5, rpn-6.1, rpn-7,
rpn-8, rpn-9, rpt-1, rpt-2, rpt-3, rpt-4, rpt-5, rpt-6, sec-20, uba-1, ubq-1
